Set: symmetric stem cell division (GO:0098724)
Species: Drosophila melanogaster
Database: FlyEnrichr library GO Biological Process GeneRIF
Set type: genes linked to the term through PubMed papers that mention both

Genes (10):
- chinmo (Chronologically inappropriate morphogenesis)
- Src64B (Src oncogene at 64B)
- N (Notch)
- polo (polo)
- lin-28 (lin-28)
- Src42A (Src oncogene at 42A)
- CycE (Cyclin E)
- Ack (Activated Cdc42 kinase)
- CHES-1-like (Checkpoint suppressor 1-like)
- jumu (jumeau)
